GO term: metal ion transmembrane transporter activity
Species: Xenopus tropicalis
Database: Gene Ontology annotations
Description: Enables the transfer of metal ions from one side of a membrane to the other.
Identifier: GO:0046873
Parent terms: is a monoatomic cation transmembrane transporter activity
Child terms with annotated genes: potassium ion transmembrane transporter activity (154); sodium ion transmembrane transporter activity (137); calcium ion transmembrane transporter activity (110); lead ion transmembrane transporter activity (1); magnesium ion transmembrane transporter activity (12); transition metal ion transmembrane transporter activity (38); metal cation:monoatomic cation antiporter activity (28)
Aspect: molecular function
Further genes annotated only to more specific terms: 379
Evidence codes: IEA electronic annotation

Genes annotated directly: enables, IEA (19):
- slc39a4 (solute carrier family 39 (zinc transporter), member 4)
- LOC613053 (zinc transporter ZIP9-B)
- slc39a1l (solute carrier family 39 member 1 like)
- slc39a14 (solute carrier family 39 (zinc transporter), member 14)
- slc11a1 (solute carrier family 11 member 1)
- slc39a7 (solute carrier family 39 member 7)
- slc39a13 (solute carrier family 39 (zinc transporter), member 13)
- slc39a2 (solute carrier family 39 (zinc transporter), member 2)
- slc39a5 (solute carrier family 39 (zinc transporter), member 5)
- slc39a11 (solute carrier family 39 member 11)
- slc11a2 (solute carrier family 11 member 2)
- slc39a12 (solute carrier family 39 (zinc transporter), member 12)
- slc39a10 (solute carrier family 39 member 10)
- slc39a1 (solute carrier family 39 member 1)
- slc39a9 (solute carrier family 39 member 9)
- tmem165 (transmembrane protein 165)
- slc39a3 (solute carrier family 39 member 3)
- slc39a8 (solute carrier family 39 (zinc transporter), member 8)
- slc39a6 (solute carrier family 39 (zinc transporter), member 6)
